Phenotype: Orthokeratosis
Species: Homo sapiens
Database: Human Phenotype Ontology gene annotations
Description: Formation of an anuclear keratin layer
Identifier: HP:0040162
Parent terms: is a Epidermal thickening

Genes with this phenotype in their diseases (21):
- AAGAB (alpha and gamma adaptin binding protein): palmoplantar keratoderma, punctate type 1A (OMIM:148600); Punctate palmoplantar keratoderma type 1 (ORPHA:79501, frequent)
- CARD14 (caspase recruitment domain family member 14): familial pityriasis rubra pilaris (OMIM:173200)
- CCDC91 (coiled-coil domain containing 91): Acrokeratoelastoidosis of Costa (ORPHA:38, frequent)
- CERS3 (ceramide synthase 3): autosomal recessive congenital ichthyosis 9 (OMIM:615023, 1/1)
- CLDN1 (claudin 1): neonatal ichthyosis-sclerosing cholangitis syndrome (OMIM:607626)
- COL14A1 (collagen type XIV alpha 1 chain): Punctate palmoplantar keratoderma type 1 (ORPHA:79501, frequent)
- CSTA (cystatin A): peeling skin syndrome 4 (OMIM:607936)
- CYP4F22 (cytochrome P450 family 4 subfamily F member 22): autosomal recessive congenital ichthyosis 5 (OMIM:604777, occasional)
- DSG1 (desmoglein 1): severe dermatitis-multiple allergies-metabolic wasting syndrome (OMIM:615508, 3/3)
- ENPP1 (ectonucleotide pyrophosphatase/phosphodiesterase 1): hypopigmentation-punctate palmoplantar keratoderma syndrome (OMIM:615522)
- FLG2 (filaggrin 2): peeling skin syndrome 6 (OMIM:618084, 1/1)
- GJA1 (gap junction protein alpha 1): erythrokeratodermia variabilis et progressiva 3 (OMIM:617525, 3/3)
- KDF1 (keratinocyte differentiation factor 1): ectodermal dysplasia 12, hypohidrotic/hair/tooth/nail type (OMIM:617337, 1/1)
- KRT1 (keratin 1): Annular Epidermolytic Ichthyosis 2 (OMIM:620148, 1/1)
- KRT10 (keratin 10): ichthyosis, annular epidermolytic 1 (OMIM:607602, 1/1); epidermolytic hyperkeratosis 2B, autosomal recessive (OMIM:620707, 1/1)
- LIPN (lipase family member N): autosomal recessive congenital ichthyosis 8 (OMIM:613943, 1/1)
- LORICRIN (loricrin cornified envelope precursor protein): loricrin keratoderma (OMIM:604117); Keratoderma hereditarium mutilans with ichthyosis (ORPHA:79395, occasional)
- NIPAL4 (NIPA like domain containing 4): autosomal recessive congenital ichthyosis 6 (OMIM:612281)
- NSDHL (NAD(P) dependent 3-beta-hydroxysteroid dehydrogenase NSDHL): CHILD syndrome (OMIM:308050, 1/1)
- TRPV3 (transient receptor potential cation channel subfamily V member 3): Olmsted syndrome 1 (OMIM:614594, 3/3)
- WNT10A (Wnt family member 10A): odonto-onycho-dermal dysplasia (OMIM:257980)
